# P450-containing electron transport chain

Organism: Xenopus tropicalis
Source: Gene Ontology annotations
Aspect: biological process
Evidence codes: IEA electronic annotation

A electron transport chain in which one or more electron carriers operate to transfer electrons from donors to a cytochrome P450 protein or domain. Electron carriers operating in this chain include FAD-containing flavoproteins or domains, FMN domains, ferredoxins and cytochrome b5. The reduced cytochrome P450 functions as the terminal oxidase and participates in a wide range of biochemical pathways.

Genes annotated directly (3):
- fdx1 (ferredoxin 1): acts upstream of or within, IEA
- fdx2 (ferredoxin 1-like): acts upstream of or within, IEA
- fdx1l.2 (ferredoxin 1 like gene 2): acts upstream of or within, IEA

Identifier: GO:0140647
Parent terms: is a electron transport chain
